# Neural cell, Blood vessel

Organism: Homo sapiens
Source: CellMarker 2.0
Tissue: Blood vessel
Condition: normal

Marker genes (1):
- PRNP (prion protein (Kanno blood group)): experiment (PMID 32678909)

Cell Ontology: CL:0002319
Papers: Single-cell RNA sequencing reveals the cellular heterogeneity of aneurysmal infrarenal abdominal aorta. Cardiovascular research 2020 (PMID 32678909)
